# TCF12 (transcription factor 12) (part 5 of 5)

Organism: Homo sapiens
Source: UniBind robust binding sites
Method: ChIP-seq peaks with a well-placed motif match, within 1000 bases of a transcription start site; from most of the collection's experiments

Genes with a site, most supported first, continued:
LINC02863, RAD50, KIF3A, CCNI2, LOC105379178, ENSG00000288758, ENSG00000280104, FSTL4, WSPAR, TCF7, CDKL3, UBE2B, ENSG00000273345, XTBD1, AC005355.1, LINC01843, CAMLG, DDX46, EPIST, MACROH2A1, AC026691.1, NEUROG1, LOC107986453, ENSG00000164616, SMAD5,
ENSG00000275646, KLHL3, HNRNPA0, MYOT, FAM13B, ENSG00000246323, BRD8, KIF20A, ENSG00000120709, CDC25C, KDM3B, ETF1, ENSG00000289155, HSPA9, CTNNA1-AS1, LRRTM2, SIL1, ENSG00000280987, SNHG4, AC135457.1, PROB1, ENSG00000249689, CXXC5, AC008667.1, AC008667.3,
AC008667.4, ENSG00000254363, CYSTM1, HBEGF, AC008438.2, EIF4EBP3, APBB3, SLC35A4, MIR6831, HARS2, HARS1, PCDHAC1, PCDHAC2, AC010223.1, PCDHB1, TAF7, ENSG00000288095, AC005618.1, PCDHGA3, PCDHGB1, AC005618.3, PCDHGB6, PCDHGA11, PCDHGB9P, RN7SL68P,
PCDHGC5, ENSG00000228737, RELL2, PCDH1, ENSG00000287726, RNF14, GNPDA1, FGF1, AC005592.1, NR3C1, ENSG00000249881, HMHB1, KCTD16, PRELID2, SH3RF2, GRXCR2, LARS1, POU4F3, TCERG1, PPP2R2B-IT1, STK32A, ENSG00000250343, AC116312.1, ABLIM3, AFAP1L1,
ENSG00000249669, CSNK1A1, ARHGEF37, PPARGC1B, SLC26A2, HMGXB3, TIGD6, CSF1R, PDGFRB, CAMK2A, ARSI, ENSG00000254333, NDST1, SYNPO, ENSG00000253852, MYOZ3, ENSG00000250309, RBM22, IRGM, GPX3, ANXA6, CCDC69, SLC36A1, SPARC, LOC100652758,
GLRA1, AC091962.1, LOC100128833, LARP1, MIR378H, CNOT8, CYFIP2, ENSG00000253653, ENSG00000254336, SOX30, LSM11, AC025437.4, EBF1, LINC02202, RNF145, AC134043.2, LINC01932, ENSG00000249738, ADRA1B, ENSG00000248626, PWWP2A, CCNJL, ATP10B, AC011363.1, GABRB2,
GABRG2, CCNG1, ENSG00000254186, HMMR, NUDCD2, TENM2, WWC1, RARS1, FBLL1, PANK3, ENSG00000254192, ENSG00000254042, RANBP17, NPM1, MIR3912, FGF18, SH3PXD2B, LOC105377727, LINC01944, NEURL1B, DUSP1, AC110011.1, ERGIC1, ATP6V0E1, CREBRF,
BNIP1, ENSG00000253172, NKX2-5, ENSG00000289493, RNA5SP200, STC2, LOC107986482, NSG2, AC025752.1, LINC01411, ENSG00000250256, MSX2, DRD1, SFXN1, CPLX2, CEP192P1, AC139493.2, KIAA1191, ARL10, NOP16, HIGD2A, CLTB, ENSG00000280139, GPRIN1, MIR4281,
SNCB, EIF4E1B, UNC5A, ZNF346, FGFR4, NSD1, MXD3, GRK6, DBN1, ENSG00000279821, ENSG00000248996, AC106795.5, RMND5B, COL23A1, CLK4, ZNF354A, CCDC86P2, ZNF354B, ZFP2, ZNF354C, CANX, HMGB3P22, MAML1, SQSTM1, RNF130,
MAPK9-DT, FLT4, MGAT1, ENSG00000280161, LINC00847, HEIH, LINC01962, ENSG00000250222, ENSG00000250900, TRIM7, TRIM41, MIR4638, ENSG00000247049, TRIM52, ENSG00000248275, IRF4, ENSG00000261730, FOXF2, AL359852.2, ENSG00000280423, LINC01600, LINC02521, MYLK4, WRNIP1, SERPINB1,
ENSG00000271361, ENSG00000288612, RIPK1, ENSG00000272277, TUBB2A, TUBB2B, ENSG00000288840, SLC22A23, ENSG00000270504, AL138831.2, ENSG00000288904, PRP4K, AL138831.1, FAM217A, TEX56P, AL162718.3, CDYL, CDYL-AS1, RPP40, LYRM4-AS1, AL359643.2, PPP1R3G, FARS2-AS1, AL136307.1, MIR7853,
MIR5683, F13A1, AL031123.2, AL031123.5, AL136361.1, AL158817.1, RREB1, AL139095.5, ENSG00000230570, RIOK1, CAGE1, ENSG00000219993, DSP, DSP-AS1, SNRNP48, TXNDC5, BLOC1S5, BLOC1S5-TXNDC5, EEF1E1, LOC105374910, ENSG00000265818, RNU6ATAC21P, TFAP2A-AS2, MIR5689HG, TFAP2A,
GCNT2, C6orf52, PAK1IP1, TMEM14C, TMEM14B, TMEM14B-DT, ENSG00000272162, GCM2, ENSG00000235051, SYCP2L, ELOVL2, ELOVL2-AS1, TMEM170B, EDN1, PHACTR1, SIRT5, RANBP9, MCUR1, CD83, ENSG00000285639, LINC01108, JARID2, ENSG00000271888, 5S_rRNA, DTNBP1,
ENSG00000217078, RNU6-1114P, AL137003.2, ENSG00000286631, STMND1, LOC101928463, RBM24, ENSG00000287559, ENSG00000288812, FAM8A1, ENSG00000286885, KDM1B, RNF144B, ID4, E2F3, E2F3-IT1, CDKAL1, AL031767.2, SOX4, PRL, TDP2, ACOT13, C6orf62, LINC02828, ENSG00000288851,
RIPOR2, AL133268.2, CMAHP, ENSG00000219681, SCGN, ENSG00000290217, SLC17A2, H1-1, H1-2, H2BC4, ENSG00000291336, H1-4, H2BC8, H2AC8, H4C6, H3C9P, BTN1A1, HCG11, HMGN4, LOC105374988, LINC00240, ENSG00000287966, H2AC11, H4C9, MIR3143,
ENSG00000290009, POM121L2, ZNF391, ZNF184, AL021918.5, AL009179.3, H3C11, AL358933.1, ZSCAN16-AS1, ZKSCAN8, ZSCAN26, ENSG00000276302, ENSG00000273712, ZKSCAN3, ZSCAN23, ENSG00000286819, Z98745.2, SCAND3, SCAND3-AS1, ENSG00000225173, ENSG00000224157, ENSG00000204709, HCG15, TMEM183AP1, POLR1H,
POLR1HASP, ENSG00000278773, RNF39, HLA-L, LINC02569, ATAT1, C6orf136, NRM, HCG20, ENSG00000237923, DDR1, GTF2H4, ENSG00000288473, VARS2, MUC22, ENSG00000222895, PSORS1C1, ENSG00000229836, MICA, ENSG00000288587, LINC01149, MICB, NFKBIL1, ATP6V1G2, ATP6V1G2-DDX39B,
MIR6832, APOM, BAG6, CSNK2B, ENSG00000263020, VARS1, SNORD48, SNHG32, NEU1, C2, EHMT2, WHR1, DXO, PPT2, PPT2-EGFL8, LOC100507547, ENSG00000285085, AGPAT1, PBX2, GPSM3, ENSG00000225914, PSMB8-AS1, PSMB8, PSMB9, LINC03219,
ENSG00000289559, AL645941.1, AL645941.3, COL11A2, SLC39A7, RNY4P10, RXRB, HSD17B8, RING1, ENSG00000288751, B3GALT4, KIFC1, PHF1, CUTA, SYNGAP1, ITPR3, UQCC2, IP6K3, LEMD2, GRM4, SMIM29, SMIM29-AS1, NUDT3, TAF11, ANKS1A,
TCP11, ZNF76, DEF6, RPL10A, MIR7111, TEAD3, FKBP5, ENSG00000288747, CLPSL2, SRPK1, MAPK14, MAPK13, KCTD20, PXT1, SRSF3, PPIL1, PIM1, TBC1D22B, TMEM217, TMEM217B, ENSG00000204110, MDGA1, BTBD9-AS1, BTBD9, KIF6,
LRFN2, NFYA, OARD1, FOXP4, FOXP4-AS1, MIR4641, MDFI, ENSG00000124593, FRS3, PRICKLE4, USP49, BYSL, MED20, ENSG00000288721, ENSG00000223946, C6orf132, GUCA1A, TRERF1, UBR2, RPL7L1, ENSG00000231113, GNMT, KLHDC3, MEA1, PTK7,
ENSG00000272170, SRF, DNPH1, ZNF318, ENSG00000287055, TJAP1, XPO5, POLH, MAD2L1BP, GTPBP2, ENSG00000231881, TMEM63B, MRPL14, MYMX, HSP90AB1, SLC35B2, DRC5, AARS2, SPATS1, SUPT3H, RUNX2, ENSG00000271857, ENPP4, AL035701.1, ENPP5,
RCAN2, RCAN2-DT, PLA2G7, CD2AP, ENSG00000270761, AL353138.1, CENPQ, MMUT, C6orf141, DEFB113, TFAP2B, EFHC1, TRAM2, TRAM2-AS1, GSTA4, RN7SK, CILK1, GCLC, KLHL31, RPSAP44, COL21A1, RNU6-626P, BAG2, ENSG00000226803, RAB23,
PRIM2, KHDRBS2, PHF3, SCAT8, EYS, ADGRB3, ENSG00000230910, LOC127898563, LMBRD1, COL9A1, B3GAT2, MIR30A, LINC00472, MIR4282, KHDC1, KHDC1-AS1, ENSG00000243501, ENSG00000290002, ENSG00000229862, SLC17A5, COL12A1, LOC124901509, SENP6, MYO6, AL591030.1,
MEI4, HMGN3-AS1, SH3BGRL2, ENSG00000235357, ELOVL4, LOC124901351, RPL35AP18, TTK, BCKDHB, AL359715.1, ENSG00000279022, TENT5A, LINC02542, UBE3D, ME1, PRSS35, SNAP91, RIPPLY2, AL139232.1, CEP162, ENSG00000287294, NT5E, PKMP3, ENSG00000220831, ZNF292,
LOC124901355, ENSG00000111850, ENSG00000218698, LOC124901528, PNRC1, PM20D2, PM20D2-AS1, UBE2J1, RRAGD, ANKRD6, RN7SKP110, ENSG00000287789, BACH2, ENSG00000260271, EPHA7, ENSG00000289081, FUT9, FUT9-DT, NDUFAF4, KLHL32, ENSG00000283010, ENSG00000289501, FAXC, PNISR, ENSG00000228506,
TSTD3P, CCNC, PRDM13, SIM1, LIN28B, LIN28B-AS1, ENSG00000290011, POPDC1, POPDC1-AS1, ATG5, CRYBG1, AL356859.1, CD24, MTRES1, BEND3, SOBP, SEC63, OSTM1, NR2E1, SNX3, ENSG00000286562, FOXO3, Z95118.2, SMPD2, PPIL6,
ZBTB24, ZBTB24-DT, FIG4, AK9, ENSG00000287268, DDO, CDK19, SLC16A10, FYN, FYN-DT, ENSG00000237234, Z99289.2, Z99289.3, ENSG00000281613, MARCKS, HDAC2, RPSAP43, HS3ST5, DSE, ENSG00000285446, CALHM6, CALHM4, KPNA5, FAM162B, RFX6,
DCBLD1, NUS1, ENSG00000289372, SLC35F1, ENSG00000169075, CEP85L, ASF1A, MCM9, AL137009.1, FAM184A, ENSG00000220139, ENSG00000218180, ENSG00000289871, SMPDL3A, CLVS2, AL591428.1, RNF217, RNF217-AS1, HDDC2, HEY2, HINT3, RSPO3, ECHDC1, AL034349.1, LAMA2,
TMEM244, ENSG00000288977, MED23, ENPP3, ENSG00000280155, RBM11P1, EYA4, ENSG00000223586, TCF21, TARID, ENSG00000287413, AL355881.1, ENSG00000236703, AHI1, AHI1-DT, PDE7B, ENSG00000277973, ENSG00000216519, MAP7, MAP7-AS1, IL20RA, TNFAIP3, ENSG00000237499, ARFGEF3, HEBP2,
ENSG00000215878, LOC124900217, ECT2L, REPS1, ENSG00000288714, ENSG00000234147, ENSG00000236822, ENSG00000232618, AIG1, ENSG00000229017, PLAGL1, UTRN, AL024474.2, ENSG00000289850, EPM2A, AL023806.1, FBXO30, EPM2A-DT, RAB32, ENSG00000289851, STXBP5-AS1, ENSG00000236591, TAB2, ENSG00000289045, KATNA1,
LATS1, LOC645967, PCMT1, LRP11-AS1, LRP11, RAET1E-AS1, RAET1E, ENSG00000285991, ULBP2, ULBP1, RAET1K, PPP1R14C, MTHFD1L, ESR1, SYNE1-AS1, SYNE1, ENSG00000218792, FBXO5, AL080276.2, RGS17, OPRM1, LOC101928868, ENSG00000288520, ENSG00000275419, SCAF8,
TIAM2, TFB1M, ENSG00000287092, ENSG00000289830, LOC115308161, AL355297.2, MIR4466, TMEM242, ENSG00000271040, ZDHHC14, AL117344.2, SNX9, SYNJ2, SERAC1, GTF2H5, ENSG00000218226, EZR, AL627422.2, LINC02901, ENSG00000213076, RSPH3, TAGAP-AS1, WTAP, MRPL18, TCP1,
IGF2R, LPAL2, AL109933.5, ENSG00000292246, MAP3K4-AS1, LOC124901457, PACRG, PRKN, AL445307.1, C6orf118, ENSG00000112541, RNU6-730P, LINC00602, TBXT, LNCDAT, SFT2D1, LOC100289495, MPC1, RAMACL, ENSG00000235008, RNASET2, ENSG00000249141, ENSG00000291286, HPAT5, UNC93A,
LINC02538, ENSG00000287594, DACT2, AL109924.4, AL136129.1, THBS2, AL009176.1, WDR27, C6orf120, ENSG00000285733, ERMARD, DYNLT2, AL049612.1, FAM120B, DLL1, TBP, PDCD2, LINC03014, LINC03015, LOC105375118, DNAAF5, PRKAR1B, GET4, ADAP1, CHLSN,
UNCX, INTS1, MAFK, ELFN1, NUDT1, MRM2, ENSG00000286192, SNX8, LFNG, TTYH3, AMZ1, GNA12, SDK1, AC072054.1, AC092428.1, AP5Z1, ENSG00000287541, RNF216P1, RBAK, RBAK-RBAKDN, ENSG00000188365, AC093620.1, TNRC18, ENSG00000290091, ENSG00000273084,
ACTB, AC006483.2, FSCN1, RNF216, AIMP2, PMS2, USP42, CYTH3, GRID2IP, ZDHHC4, INTS15, LOC107986763, C1GALT1, MIOS, ENSG00000272894, ENSG00000229970, ENSG00000244239, NXPH1, THSD7A, TMEM106B, ARL4A, AHR, LOC101927609, ENSG00000283321, HDAC9,
FERD3L, MACC1, GIRGL, ITGB8, ITGB8-AS1, ABCB5, SP4, ENSG00000290069, DNAH11, RAPGEF5, ENSG00000105889, IL6, IL6-AS1, SNHG26, HYCC1, KLHL7, ENSG00000230658, AC005082.1, AC005082.2, GPNMB, RPS2P32, CCDC126, FAM221A, AC006026.3, PALS2,
GSDME, OSBPL3, SPMIP4, LINC03007, ENSG00000290106, MIR148A, ENSG00000288962, CBX3, HNRNPA2B1, SNX10, SNX10-AS1, SKAP2, HOXA1, HOTAIRM1, ENSG00000276528, ENSG00000276771, ENSG00000274396, ENSG00000274864, ENSG00000277694, HOXA2, ENSG00000253552, HOXA4, HOXA3, HOXA5, HOXA-AS3,
HOXA7, HOXA9, HOXA10-AS, MIR196B, HOXA10-HOXA9, HOXA10, HOXA11-AS, HOXA11, ENSG00000273961, ENSG00000277966, ENSG00000278592, AC004080.2, HOXA13, ENSG00000243766, ENSG00000276609, ENSG00000277469, ENSG00000278708, ENSG00000277553, AC004080.1, EVX1, EVX1-AS, HIBADH, JAZF1, ENSG00000234336, PRR15,
ENSG00000223813, ENSG00000225264, DPY19L2P3, WIPF3, ENSG00000227014, SCRN1, PLEKHA8, ENSG00000283618, AC007036.3, ZNRF2, ENSG00000196295, CRHR2, AQP1, PPP1R17, PDE1C, AC018637.1, AVL9, ENSG00000237004, BBS9, RP9, AC008080.3, BMPER, AC007350.1, RNU6-438P, TBX20,
ENSG00000289335, AC009531.1, HERPUD2, HERPUD2-AS1, LINC03013, SEPTIN7, SEPTIN7-DT, ELMO1, EPDR1, AMPH, VPS41, RALA, AC004837.4, MPLKIP, SUGCT, LINC01449, INHBA-AS1, ENSG00000289403, C7orf25, STK17A, URGCP, URGCP-MRPS24, DBNL, ENSG00000288746, MIR6838,
NUDCD3, TMED4, AC004938.2, ZMIZ2, PPIA, H2AZ2-DT, MIR4657, ADCY1, ENSG00000290107, IGFBP3, LINC03211, UPP1, COBL, ENSG00000288798, AC006478.1, VSTM2A, VOPP1, MRPS17, NIPSNAP2, CCT6A, PSPH, SUMF2, PHKG1, CHCHD2, ZNF138,
GUSB, TPST1, ENSG00000271064, MIR4650-1, CT66, GALNT17, POM121, ENSG00000289042, NSUN5, FZD9, BAZ1B, BCL7B, MLXIPL, VPS37D, ABHD11, CLDN3, ELN, LAT2, CLIP2, ENSG00000287815, AC211433.2, GTF2I, CCL24, RHBDD2, POR,
MIR4651, SRRM3, ENSG00000289059, PTPN12, MAGI2, MAGI2-AS3, RNA5SP234, SEMA3C, AC005008.2, LOC100420647, ENSG00000289996, EIF4EP4, PCLO, SEMA3A, ELAPOR2, DMTF1-AS1, DBF4, SLC25A40, ADAM22, AC003991.1, STEAP4, ZNF804B, CFAP69, ENSG00000289836, CLDN12,
ENSG00000273299, AC002456.1, CDK14, MTERF1, LOC112267986, AKAP9, CYP51A1, CYP51A1-AS1, LRRD1, TMBIM7P, GATAD1, FAM133B, AC000065.2, CDK6-AS1, VPS50, CALCR, ENSG00000278388, COL1A2-AS1, SGCE, PPP1R9A, PON2, ENSG00000231170, MIR591, ENSG00000231764, DLX6,
DLX5, TAC1, ASNS, CCZ1P1, ENSG00000284707, LMTK2, BHLHA15, BRI3, AC093799.1, BAIAP2L1, NPTX2, ENSG00000288889, TMEM130, TRRAP, SMURF1, ARPC1B, PDAP1, BUD31, PTCD1, CPSF4, ZNF789, ZNF394, ZKSCAN5, ZSCAN25, LOC105375423,
ZKSCAN1, ZNF3, TAF6, CNPY4, AC073842.1, GAL3ST4, ZCWPW1, MEPCE, ENSG00000289760, NYAP1, AC092849.3, ENSG00000184414, ENSG00000289886, ACTL6B, GIGYF1, POP7, EPHB4, SLC12A9, SLC12A9-AS1, TRIP6, MIR6875, ACHE, MUC3A, SERPINE1, AP1S1,
VGF, NAT16, MOGAT3, DGAT2L7P, RPSAP46, FIS1, ENSG00000239486, PRKRIP1, ALKBH4, LRWD1, MIR5090, LRRC17, FBXL13, ARMC10, ENSG00000224415, NAPEPLD, SLC26A5, SLC26A5-AS1, RELN, KMT2E, ENSG00000239569, ENSG00000288914, ENSG00000289360, PUS7, ATXN7L1,
SYPL1, NAMPT, NAMPT-AS1, DUS4L, COG5, DUS4L-BCAP29, CBLL1, CBLL1-AS1, NRCAM, ENSG00000226965, IMMP2L, DOCK4, ZNF277, SAMTOR, HRAT17, ENSG00000279288, GPR85, LOC107986837, FOXP2, ENSG00000243243, AC006159.1, MET, ENSG00000004866, ST7-OT4, ST7-AS1,
ENSG00000273571, ENSG00000273596, ENSG00000288635, CTTNBP2, LSM8, TSPAN12, ING3, RNA5SP240, RNA5SP241, FAM3C, ENSG00000289578, PTPRZ1, FEZF1-AS1, AC004594.1, CADPS2, IQUB, WASL, WASL-DT, GRM8, ARF5, SND1, ENSG00000240790, LRRC4, MIR129-1, ENSG00000289434,
PRRT4, METTL2B, CCDC136, TNPO3, TPI1P2, TSPAN33, STRIP2, NRF1, AC078846.1, MIR96, MIR183, LOC105375501, ENSG00000290319, LINC03008, CEP41, MEST, KLF14, ENSG00000229858, H4P1, MKLN1-AS, AC008264.2, PODXL, LOC101928782, EXOC4, AKR1B10,
CALD1, AC083862.2, STMP1, DGKI, ENSG00000289438, CREB3L2-AS1, ENSG00000234658, SVOPL, ATP6V0A4, TMEM213, RNU6-1272P, IFT56, LUC7L2, AC083880.1, KLRG2, TBXAS1, HIPK2, PARP12, KDM7A, KDM7A-DT, RNU1-58P, SLC37A3, RAB19, MKRN1, BRAF,
MRPS33, AC073878.2, AGK, AGK-DT, TRBV2, TRBV13, TRBJ2-1, TRBJ2-2, TRBD2, GSTK1, TMEM139, CASP2, ENSG00000231840, FAM131B, MIR6892, EPHA1, ENSG00000176510, OR2F2, TPK1, CNTNAP2, RNU7-20P, EZH2, RNY3, PDIA4, ZNF786,
ZNF398, ZNF425, RN7SL521P, ZNF212, ZNF783, AC073314.1, ZNF777, ZNF767P, KRABD3, ZNF467, ZNF862, AC004877.1, ATP6V0E2, ATP6V0E2-AS1, ENSG00000188707, ENSG00000284048, GIMAP2, ENSG00000289052, KCNH2, NOS3, ABCB8, AC010973.1, CDK5, SLC4A2, LOC128092247,
GBX1, H2BK1, CHPF2, SMARCD3, WDR86, PRKAG2, LINC01003, XRCC2, HTR5A, INSIG1, INSIG1-DT, LOC105375594, EN2-DT, EN2, CNPY1, AC008060.2, AC009403.3, RBM33, RBM33-DT, AC009403.2, RNF32, RNF32-DT, LMBR1, NOM1, MNX1-AS2,
MNX1, ENSG00000243479, UBE3C, LOC105375610, DYNC2I1, AC007269.1, VIPR2, ENSG00000288985, FBXO25, TDRP, CLN8, CLN8-AS1, KBTBD11-OT1, ARHGEF10, KBTBD11, KBTBD11-AS1, AC019257.2, ENSG00000289036, ENSG00000254244, MCPH1, MCPH1-DT, AC018398.1, AGPAT5, ENSG00000249898, PRAG1,
RN7SL178P, AC087269.3, MFHAS1, ERI1, PPP1R3B, TNKS, PRSS51, RP1L1, SOX7, SOX7-AS1, MIR1322, ENSG00000253695, PINX1, AF131215.2, MTMR9, AF131216.4, TDH-AS1, FAM167A, ENSG00000269954, GATA4, NEIL2, AC107918.6, MIR3926-1, MIR3926-2, LONRF1,
TRMT9B, AC106845.1, RNU6-397P, SGCZ, TUSC3, FGF20, ZDHHC2, VPS37A, CNOT7, MTMR7, SLC7A2, ENSG00000277466, AP006248.6, MTUS1, MTUS1-DT, PCM1, ASAH1, ENSG00000245281, ENSG00000271654, AC025062.3, PSD3-AS1, LOC124900256, PSD3, SH2D4A, CSGALNACT1,
ATP6V1B2, GFRA2, XPO7, NUDT18, ENSG00000254064, SLC39A14, PPP3CC, SORBS3, C8orf58, ENSG00000253125, EGR3, RHOBTB2-AS1, CHILL1, LOC254896, ENSG00000284956, TNFRSF10C, CHMP7, R3HCC1, LOXL2, ENTPD4, ADAM28, NEFM, AF106564.1, AC107373.2, NEFL,
GNRH1, ENSG00000289357, EBF2, PPP2R2A, BNIP3L, ADRA1A, TRIM35, PTK2B, CLU, MIR6843, PBK, LOC100130612, SCARA5, FBXO16, EXTL3, EXTL3-AS1, ENSG00000259196, HMGB1P23, KIF13B, AC131254.2, LEPROTL1, ENSG00000289334, DCTN6, DCTN6-DT, SMIM18,
UBXN8, TEX15, PURG, WRN, NRG1, LOC128092250, TTI2, SNORD13, ENSG00000253232, ENSG00000287152, UNC5D, AC124067.1, LINC01605, ZNF703, PLPBP, ADGRA2, BRF2, GOT1L1, ASH2L, DDHD2, AC084024.4, AC087623.3, ENSG00000239218, LINC03042, AC069120.1,
TACC1, SFRP1, GOLGA7, GINS4, AC009630.4, KAT6A, ENSG00000271938, ENSG00000289603, VDAC3, ENSG00000254131, SLC20A2, SMIM19, THAP1, ENSG00000286837, FNTA, ENSG00000253186, SPIDR, CEBPD, UBE2V2, ENSG00000289275, ENSG00000233858, ENSG00000253455, ENSG00000253702, CLXN, SNTG1,
AC064807.3, ALKAL1, RB1CC1, ENSG00000288818, NPBWR1, TCEA1, SOX17, ENSG00000274310, XKR4, XKR4-AS1, TGS1, TMEM68, LYN, RPS20, SNORD54, ENSG00000253603, CHCHD7, PLAG1, FAM110B, AC092819.2, UBXN2B, SDCBP, RAB2A, ENSG00000251396, AC068389.1,
AC068389.2, CHD7, AC022182.1, ASPH, MIR4470, LOC105375875, ENSG00000253894, MIR124-2HG, MIR124-2, BHLHE22, BHLHE22-AS1, MTFR1, AC084082.1, CRH, ADHFE1, ENSG00000285791, AC009879.4, ENSG00000253623, MYBL1, C8orf44, SGK3, MCMDC2, CSPP1, COPS5, PREX2,
C8orf34, C8orf34-AS1, SLCO5A1, SLCO5A1-AS1, PRDM14, RNY3P14, NCOA2, TRAM1, LACTB2-AS1, MSC, MSC-AS1, RPS20P20, ENSG00000253784, SBSPON, RDH10, RPL7, UBE2W, ENSG00000258677, ENSG00000286113, ELOC, TMEM70, DSTNP3, RNU6-1300P, JPH1, GDAP1,
AC103952.1, PI15, CRISPLD1, HNF4G, LINC01111, ZFHX4, ZFHX4-AS1, ENSG00000276673, PEX2, ENSG00000288756, HEY1, LINC01607, TPD52, MIR5708, RPS5P5, ZBTB10, AC009812.1, ZNF704, AC012533.1, PAG1, ENSG00000290914, ZFAND1, SNX16, LINC02235, AC060765.1,
RALYL, E2F5, AC011773.1, ENSG00000260493, CA2, ENSG00000253549, PSKH2, RIPK2, OSGIN2, NBN, DECR1, TMEM64, LOC105375635, PIP4P2, ENSG00000253118, AC016885.2, RPL34P18, GEM, ESRP1, DPY19L4, ENSG00000253528, MIR3150BHG, MIR3150A, MIR3150B, PLEKHF2,
ENSG00000271349, GDF6, MTERF3, PTDSS1, MTDH, AP002982.2, MATN2, POP1, RIDA, NIPAL2, KCNS2, RPL19P14, STK3, AC016877.3, OSR2, ENSG00000229625, COX6C, AC105328.1, FBXO43, POLR2K, RNF19A, AP000424.2, YWHAZ, AP001330.1, NACA4P,
RRM2B, ENSG00000246263, ENSG00000253633, KLF10, LOC101927245, AZIN1, ENSG00000289653, ENSG00000253320, RPL5P24, ENSG00000250929, BAALC, ENSG00000236939, AC025370.1, FZD6, LOC105369147, CTHRC1, AC012213.2, AC012213.4, LRP12, ENSG00000251003, OXR1, RSPO2, PKHD1L1, ENSG00000248050, KCNV1,
CSMD3, AC055788.1, AARD, MED30, EXT1, TNFRSF11B, MAL2, CCN3, ENPP2, DSCC1, COL14A1, SNTB1, ENSG00000272502, HAS2, ENSG00000253819, ZHX2, AC016405.2, ENSG00000272384, DERL1, ATAD2, NTAQ1, LOC101927588, TMEM65, TYW2, AC090198.1,
NDUFB9, TATDN1, SQLE, SQLE-DT, WASHC5-AS1, NSMCE2, WASHC5, RN7SL329P, ENSG00000253438, LRATD2, PCAT2, MYC, ENSG00000278324, MIR1207, LOC124902022, CYRIB, ENSG00000253720, LOC124902026, ASAP1, KCNQ3, DNAAF11, ENSG00000289316, ZFAT, AC083843.2, ENSG00000289405,
LOC101927845, COL22A1, KCNK9, TRAPPC9, CHRAC1, ENSG00000280326, PTK2, DENND3-AS1, SLC45A4-AS1, SLC45A4, ENSG00000271959, TSNARE1, ARC, LOC101928087, ENSG00000289411, LYNX1, LY6S-AS1, PYCR3, MAPK15, SACK1H, IQANK1, MIR4664, NRBP2, OPLAH, EXOSC4,
AC109322.1, ENSG00000290230, SHARPIN, MAF1, WDR97, DGAT1, SLC52A2, CATSPERQ, ENSG00000271698, FBXL6, ADCK5, CPSF1, AC233992.3, VPS28, ZFTRAF1, AC084125.1, KIFC2, TMEM276-ZFTRAF1, TMEM276, FOXH1, SLC33A2, C8orf82, ZNF251, ZNF34, ZNF517,
COMMD5, ZNF16, DOCK8, DOCK8-AS1, KANK1, DMRT1, DMRT3, DMRT2, SMARCA2, RN7SL592P, VLDLR, VLDLR-AS1, LINC01231, AL137071.1, GLIS3-AS1, PLPP6, AK3, AL353151.2, RCL1, PLGRKT, PDCD1LG2, ERMP1, BRD10, MIR4665, UHRF2,
GLDC, LINC02851, AL161443.1, PTPRD-AS1, PTPRD, PTPRD-DT, LURAP1L, LURAP1L-AS1, ENSG00000214121, MPDZ, AL162386.2, NFIB, ENSG00000289969, ZDHHC21, CER1, ENSG00000215237, ENSG00000291185, SNAPC3, PSIP1, LINC03041, SH3GL2, ADAMTSL1, PLIN2, ACER2, AL391834.3,
ENSG00000231909, SLC24A2, AL158077.2, GLRX3P1, FOCAD, FOCAD-AS1, AL353732.1, MIR31HG, CDKN2A, CDKN2B-AS1, AL449423.1, CDKN2B, ENSG00000277653, AL157937.1, DMRTA1, ELAVL2, AL161628.1, LOC105375992, TUSC1, CAAP1, IFT74-AS1, MOB3B, ENSG00000285103, KCTD10P1, ENSG00000280683,
ACO1, APTX, SPINK4, UBE2R2-AS1, RNU4ATAC11P, UBAP2, ENSG00000288949, RN7SKP114, KIF24, MYORG, RPP25L, SIGMAR1, GALT, ENSG00000258728, IL11RA, ENSG00000288583, ENSG00000279608, PIGO, PIGO-AS1, ATOSB, RUSC2, ENSG00000288586, SIT1, CA9, TPM2,
CREB3, TLN1, MIR6853, GBA2, RGP1, AL133410.2, SPAG8, TMEM8B, HINT2, GNE, PAX5, AL512604.3, EBLN3P, ZCCHC7, LOC105376034, GRHPR, POLR1E, SLC25A51, RNU7-124P, SHB, ENSG00000255872, ALDH1B1, IGFBPL1, ENSG00000291061, ENSG00000180071,
ENSG00000204860, ENSG00000237557, FRG1HP, ADGRF5P1, PIP5K1B, FXN, ENSG00000285130, TJP2, BANCR, ENTREP1, APBA1, AL162412.1, CFAP95, CFAP95-DT, MAMDC2, TRPM3, GDA, LOC101927234, RORB, TRPM6, C9orf40, ENSG00000203321, CARNMT1, OSTF1, RFK,
GCNT1, PCA3, PRUNE2, FOXB2, VPS13A, VPS13A-AS1, GNAQ, ENSG00000186940, TLE1, TLE1-DT, AL162726.1, RASEF, AL499602.1, FRMD3, UBQLN1, UBQLN1-AS1, NTRK2, ENSG00000289214, GOLM1, AL161447.2, ISCA1, TUT7, GAS1, LINC02872, ENSG00000288903,
CDK20, ENSG00000287750, SPIN1, LOC124902204, LINC02843, MIR4289, AL390791.1, S1PR3, SECISBP2, GADD45G, LINC01508, SYK, LINC02957, ENSG00000229694, LOC105379829, ROR2, ENSG00000225511, ENSG00000290644, ENSG00000229530, OMD, ECM2, ENSG00000225551, BICD2, ANKRD19P, LOC101929748,
ENSG00000288271, SUSD3, CARD19, LOC101927993, NINJ1, FAM120AOS, ENSG00000289031, BARX1, PTPDC1, MIRLET7A1HG, FBP1, ENSG00000158169, AL161729.2, PTCH1, AL354861.3, HSD17B3-AS1, ZNF367, AL133477.2, CTSV, ENSG00000235494, AL590705.1, ENSG00000254483, SUGT1P4-STRA6LP, ENSG00000254633, TDRD7,
AL512590.3, TMOD1, XPA, PTCSC2, TRMO, AL499604.1, HEMGN, ANP32B, CORO2A, ANKS6, COL15A1, ENSG00000270412, SEC61B, ALG2, ENSG00000271086, TEX10, MSANTD3, ENSG00000234502, GRIN3A, LOC100128906, NIPSNAP3A, NIPSNAP3B, ABCA1, AL359182.1, SLC44A1,
TMEM38B, ENSG00000234323, RAD23B, KLF4, RNU6-1064P, ELP1, ABITRAM, TMEM245, EPB41L4B, PALM2AKAP2, PALM2AKAP2-AS1, RNU6-1039P, RPS21P5, RNY4P18, SHOC1, RNU6-1013P, ENSG00000259953, PTBP3, HSDL2, KIAA1958, ENSG00000230185, INIP, SLC31A2, RNF183, WDR31,
HDHD3, ALAD, POLE3, C9orf43, AMBP, AKNA, AL138895.1, WHRN, TMEM268, TEX48, ENSG00000234692, AL691420.1, PAPPA, TRIM32, ASTN2, AL157829.1, TLR4, ENSG00000285082, PHF19, TRAF1, RAB14, GSN, AL513122.2, STOM, LOC102723324,
TTLL11, LHX6, AL359636.1, AL359636.2, PDCL, ZBTB26, RABGAP1, ENSG00000286718, STRBP, CRB2, DENND1A, AC006450.1, LHX2-AS1, LHX2, NEK6, ADGRD2, MIR181A2HG, MIR181B2, RPL35, ARPC5L, ENSG00000289285, GOLGA1, SCAI, RABEPK, AL589923.1,
LOC101929116, LMX1B, LMX1B-DT, AL161731.1, ZBTB34, RALGPS1, SLC2A8, LRSAM1, RPL12, CDK9, MIR3960, MIR2861, FPGS, ST6GALNAC6, ST6GALNAC6-1, PIP5KL1, DPM2, EEIG1, ENSG00000234771, PTGES2, PTGES2-DT, BBLN, CIZ1, DNM1, TRUB2,
COQ4, CERCAM, SET, ENSG00000234705, PKN3, ZDHHC12, ENSG00000223478, ZER1, TBC1D13, LRRC8A, KYAT1, PHYHD1, NUP188, DOLK, SH3GLB2, ENSG00000204055, IER5L, ENSG00000179082, LINC01503, ENSG00000236146, LOC124900275, AL391056.2, ASB6, TOR1A, ENSG00000288956,
AL158207.2, FNBP1, GPR107, ENSG00000289226, HMCN2, ASS1, FAM78A, PLPP7, ENSG00000289000, PRRC2B, ENSG00000288841, POMT1, RAPGEF1, SETX, BARHL1, AL445645.1, AK8, SPACA9, TSC1, RALGDS, SURF6, SURF4, STKLD1, CACFD1, FAM163B,
SARDH, BRD3OS, BRD3, WDR5, ENSG00000273249, AL669970.2, PPP1R26-AS1, KCNT1, UBAC1, TMEM250, LHX3, DNLZ, SNAPC4, INPP5E, SEC16A, C9orf163, NOTCH1, NALT1, MIR4674, DIPK1B, SNHG7, LCN10, TMEM141, ENSG00000272896, ENSG00000272679,
ENSG00000273066, RABL6, CCDC183-AS1, EDF1, FBXW5, C8G, NPDC1, DPP7, LRRC26, MIR3621, SSNA1, ANAPC2, TMEM203, NDOR1, RNF224, TUBB4B, NELFB, TOR4A, BX255925.4, BX255925.1, NRARP, EXD3, NOXA1, ENTPD8, MRPL41,
DPH7, ZMYND19, ARRDC1, ENSG00000283411, EHMT1, MT-TT, MT-TP, PLCXD1, GTPBP6, ENSG00000185960, SLC25A6, ENSG00000169093, AKAP17A, ARSD, ENSG00000228459, BX842570.1, NLGN4X, TBL1X, SHROOM2, WWC3, MID1, FRMPD4, TMSB4X, TCEANC, RAB9A,
TRAPPC2, GPM6B, GLRA2, MOSPD2, FANCB, ASB9, PIR, AP1S2, MIR548AM, TXLNG, RBBP7, NHS, SCML2, BCLAF3, MIR23C, RPS6KA3, CNKSR2, LOC124905258, MBTPS2, SMS, PRDX4, SAT1, SAT1-DT, LOC127933115, CXorf58,
APOO, KLHL15, PDK3, POLA1, ARX, ENSG00000214111, ENSG00000233403, H3P43, MAGEB2, ENSG00000276940, XK, SRPX, ENSG00000289127, AL592164.1, ENSG00000289122, BCOR, LINC03099, CXorf38, MED14, ENSG00000234636, USP9X, ENSG00000223714, ENSG00000233033, CASK, KDM6A,
MIR222, MIR221, ENSG00000231566, ENSG00000236751, SLC9A7, ENSG00000288759, AL591503.1, ZNF41, ENSG00000196741, CFP, ENSG00000283743, SLC38A5, TBC1D25, RBM3, AC115618.1, AC231533.1, GLOD5, HDAC6, PQBP1, TIMM17B, PIM2, OTUD5, RNU6-722P, ENSG00000288908, GRIPAP1,
TFE3, PRAF2, WDR45, ENSG00000288053, ENSG00000279422, PLP2, PRICKLE3, SYP, USP27X-DT, USP27X, CLCN5, SMC1A, RIBC1, PHF8, KLF8, SPIN2A, PPP1R11P2, LINC01278, AMER1, AL356317.2, MSN, RNU6-394P, OPHN1, STARD8, EFNB1,
PJA1, LINC00269, NALF2, ENSG00000235382, GDPD2, SLC7A3, ENSG00000224208, OGT, RTL5, RPS4X, CITED1, PHKA1, CDX4, XIST, ENSG00000278039, SLC16A2, ZDHHC15, ATRX, COX7B, ITM2A, SH3BGRL, HMGN5, HDX, FAM133A, NAP1L3,
MIR548M, ENSG00000229693, XKRX, TIMM8A, ARMCX2, ZMAT1, GPRASP3, TCEAL8, TCEAL4, MORF4L2, ENSG00000231154, TMSB15B, ENSG00000231728, ENSG00000288597, FAM199X, IL1RAPL2, NRK, MORC4, DNAAF6, NUP62CL, FRMPD3, KCNE5, ACSL4, DCX, HTR2C,
PLS3, PLS3-AS1, IL13RA1, LINC01285, LONRF3, SLC25A5, SLC25A5-AS1, UBE2A, NKRF, ENSG00000289864, NKAP, ENSG00000282933, RHOXF1P1, RHOXF1-AS1, ENSG00000101883, NKAPP1, ZBTB33, LAMP2, MEMO1P4, STAG2, TENM1, ENSG00000232599, OCRL, XPNPEP2, UTP14A,
ENSG00000225046, IGSF1, FIRRE, STK26, FRMD7, MBNL3, HS6ST2, GPC4, HPRT1, PABIR3, PABIR2, RTL8B, ENSG00000284994, ZNF449, HTATSF1, LINC00892, ARHGEF6, LINC02931, ZIC3, Z96074.1, ATP11C, MIR505, SLITRK2, AFF2, AC002368.1,
IDS, EOLA1-DT, CD99L2, PRRG3, GABRQ, ZNF185, LOC124905237, PLXNB3, PDZD4, NAA10, HCFC1, FLNA, AC245140.3, LAGE3, FAM3A, GAB3, VBP1, RAB39B, CLIC2, TMSB4Y, ENSG00000290853, ENSG00000241859, TTTY14
